Organism: Homo sapiens
Source: DoRothEA, low-confidence levels D and E
Confidence scale: A (highest, curated) to E (lowest, predicted from motifs or co-expression)

Confidence E, positive mode of regulation (391):
AARSD1, ABCD4, ACAD8, AGAP6, AGO3, AHSA2P, AKAP8L, AMY2B, ANAPC4, ANGEL2, ANKRD10, ANKRD49, ARGLU1, ARHGEF7, ARIH2, ARL10, ASXL1, ATAD2B, ATG12, ATXN2, ATXN3, BCLAF3, BIVM, BRAF, BRD10,
BRD8, BUB3, C1orf52, CAPRIN2, CASD1, CCAR1, CCDC174, CCDC66, CCNL1, CCNL2, CCNT2, CDAN1, CDC16, CDK13, CDK5RAP1, CDK8, CELF1, CENPT, CEP290, CEP95, CFLAR, CHMP4A, CHORDC1, CLK1, CLK4,
COPS7B, CPNE8, CPSF6, CPSF7, CRAMP1, CRBN, CREBZF, CRLF3, CRYZL1, CSAD, CSPP1, CWC25, DCAF17, DCAF5, DCP2, DCUN1D4, DDHD1, DDI2, DDX17, DDX39B, DDX47, DDX55, DELE1, DFFB, DGKE,
DGKH, DICER1, DMTF1, DNA2, DONSON, DPH7, DTWD1, DYNLT2, E2F5, EED, EIF2B4, EIF2B5, EIF4ENIF1, ELF2, ELK4, EMSY, EP400P1, ERCC3, ERO1B, EXOSC8, FAM133B, FAM241A, FANCL, FGFR1OP2, FHIP2B,
FLVCR1, FMNL3, FNBP4, FNTA, FUBP1, FYRD1, GATAD1, GIMAP5, GLMN, GLS, GOLGA8A, GPALPP1, GPATCH2, GPATCH2L, GTF2H4, HAUS3, HINFP, HMBOX1, HNRNPD, HNRNPDL, HNRNPH1, HOOK3, HYCC2, HYPK, ILKAP,
INO80D, INPP5E, IQCB1, KAT8, KATNBL1, KCTD6, KHDC4, KIAA0753, KIF27, KIN, KLC1, KRIT1, LPAR6, LRCH1, LRCH3, LRIG2, LRRC69, LSM8, LUC7L, LUC7L3, LYST, MALT1, MAML1, MAP3K7, MAPKAPK5,
MATR3, MBD1, MBD4, MDM4, MED28, METTL3, MFSD8, MITD1, MON2, MOSMO, MRRF, MSANTD2, MTA1, MUTYH, MYH3, N4BP2L2, NAA16, NAPB, NASP, NCBP3, NDUFAF7, NHLRC2, NISCH, NKTR, NLK,
NOD1, NOL8, NOM1, NPHP3, NPIPA1, NPIPB4, NPIPB5, NR2C1, NR2C2, NRF1, NSD3, NSMCE4A, NUP160, NUP42, ODF2L, OGFR, ORC2, OTUD3, OTUD4, PABIR2, PACRGL, PAN3, PAPOLA, PARP6, PAXBP1,
PCID2, PDCD7, PDE6C, PGS1, PHF10, PHF11, PHF12, PHYKPL, PIAS2, PIAS3, PIK3C2A, PLCG1, PLEKHA8, PNISR, PNN, POLG2, POLI, POMT2, PPHLN1, PRKRIP1, PRP4K, PRPF3, PRPF39, PRR3, PRR4,
PRSS53, PTAR1, PTBP2, PTCD3, RAB2B, RASA2, RBAK, RBM17, RBM19, RBM26, RBM28, RBM39, RBM4, RBM5, RBM6, RBMX, REV1, RFX3, RIMKLB, RNF146, RPAIN, RPAP2, RPRD1A, RPS6KB1, RSAD1,
RSRP1, RUFY2, S100PBP, SAFB, SAFB2, SCAF11, SCLY, SDR39U1, SEC61A2, SENP5, SETD5, SETD6, SF3B1, SFSWAP, SHFL, SIN3B, SLTM, SMAD5, SMC5, SNRNP48, SREK1, SRRM1, SRSF1, SRSF11, SRSF2,
SRSF4, SRSF7, SS18L1, STRADA, STX16, SUGP2, SUN1, SUPT20H, TAF1D, TAOK2, TBC1D20, TENT4A, TEX10, THOC1, THOC2, THUMPD2, TIA1, TIAL1, TMEM138, TPP2, TRA2A, TRIM52, TRMT10B, TRMT11, TRMT13,
TRPM7, TTBK2, TTC13, TTC14, TTC17, TTC21B, TTC32, TUBE1, TUBGCP4, TXLNG, U2SURP, UBAP1L, UBE2G2, UBN2, UHRF2, UIMC1, UPF3A, USP45, USP49, USPL1, VAMP4, VCPKMT, VPS54, WASHC4, WDR33,
WDR73, WDR75, WRAP73, WSB1, ZBED5, ZBTB26, ZC3H11A, ZCCHC8, ZDHHC17, ZFC3H1, ZMYM5, ZMYM6, ZNF12, ZNF133, ZNF140, ZNF141, ZNF182, ZNF202, ZNF207, ZNF224, ZNF234, ZNF248, ZNF250, ZNF251, ZNF26,
ZNF263, ZNF283, ZNF286A, ZNF302, ZNF322, ZNF333, ZNF343, ZNF354A, ZNF37A, ZNF397, ZNF419, ZNF431, ZNF445, ZNF451, ZNF461, ZNF484, ZNF512, ZNF529, ZNF540, ZNF550, ZNF558, ZNF567, ZNF587, ZNF595, ZNF621,
ZNF638, ZNF655, ZNF678, ZNF700, ZNF721, ZNF761, ZNF765, ZNF782, ZNF783, ZNF785, ZNF83, ZNF84, ZNF875, ZNG1E, ZRANB2, ZSCAN9

Transcription factor: ZNF354B (zinc finger protein 354B)
